# embryonic nail plate morphogenesis

Organism: Sus scrofa
Source: Gene Ontology annotations
Aspect: biological process
Evidence codes: IEA electronic annotation

The process, occurring in the embryo, by which the anatomical structures of a nail plate are generated and organized. The nail plate is the hard and translucent portion of the nail, composed of keratin, and serves to protect the tips of digits.

Genes annotated directly (2):
- MSX1 (msh homeobox 1): involved in, IEA
- PRICKLE1 (prickle planar cell polarity protein 1): involved in, IEA

Identifier: GO:0035880
Parent terms: is a embryonic morphogenesis; part of nail development; part of embryonic digit morphogenesis
